Organism: Bos taurus
Source: Gene Ontology annotations
Aspect: biological process
Evidence codes: IBA biological aspect of ancestor; IEA electronic annotation; ISS sequence or structural similarity

Genes annotated directly (3):
- KDM1A (lysine demethylase 1A): involved in, IEA
- CHRNB1 (cholinergic receptor nicotinic beta 1 subunit): involved in, ISS
- MEF2A (myocyte enhancer factor 2A): involved in, ISS; IEA

Genes annotated directly: involved in, IBA (5):
ACTN1, ACTN2, ACTN3, ACTN4, DAG1

Further genes annotated to more specific terms (64):
- A0A3Q1NI96
- ACTA1 (actin alpha 1, skeletal muscle)
- ACTA2 (actin alpha 2, smooth muscle)
- ADPRHL1 (ADP-ribosylhydrolase like 1)
- ALPK2 (alpha kinase 2)
- ALPK3 (alpha kinase 3)
- ASB2 (ankyrin repeat and SOCS box containing 2)
- BBS5 (Bardet-Biedl syndrome 5)
- BMP10 (bone morphogenetic protein 10)
- CAPN3 (calpain 3)
- CAV2 (caveolin 2)
- CFLAR (CASP8 and FADD like apoptosis regulator)
- CNTNAP1 (contactin associated protein 1)
- COL6A1 (collagen type VI alpha 1 chain)
- CSRP1 (cysteine and glycine rich protein 1)
- CSRP2 (cysteine and glycine rich protein 2)
- CSRP3 (cysteine and glycine rich protein 3)
- CXADR (CXADR Ig-like cell adhesion molecule)
- DYSF (dysferlin)
- EDNRA (endothelin receptor type A)
- EFEMP2 (EGF containing fibulin extracellular matrix protein 2)
- ENG (endoglin)
- FER1L5 (fer-1 like family member 5)
- FLII (FLII actin remodeling protein)
- HES1 (hes family bHLH transcription factor 1)
- IGF1 (insulin like growth factor 1)
- KLHL40 (kelch like family member 40)
- KRT19 (keratin 19)
- KRT8 (keratin 8)
- LMOD2 (leiomodin 2)
- LMOD3 (leiomodin 3)
- LOC515823 (keratin, type II cytoskeletal 8-like)
- LRRC10 (leucine rich repeat containing 10)
- MAML1 (mastermind like transcriptional coactivator 1)
- MYH11 (myosin heavy chain 11)
- MYOF (myoferlin)
- MYOM1 (myomesin 1)
- MYOM2 (myomesin 2)
- MYOZ1 (myozenin 1)
- MYOZ2 (myozenin 2)
- MYPN (myopalladin)
- NEBL (nebulette)
- NEURL2 (neuralized E3 ubiquitin protein ligase 2)
- NKX2-6 (NK2 homeobox 6)
- NOTCH1 (notch receptor 1)
- PDGFRB (platelet derived growth factor receptor beta)
- PPP3CA (protein phosphatase 3 catalytic subunit alpha)
- PPP3CB (protein phosphatase 3 catalytic subunit beta)
- PRICKLE1 (prickle planar cell polarity protein 1)
- PROX1 (prospero homeobox 1)
- RYR1 (ryanodine receptor 1)
- SDC1 (syndecan 1)
- SHOX2 (SHOX homeobox 2)
- SIX4 (SIX homeobox 4)
- TCAP (titin-cap)
- TMEM182 (transmembrane protein 182)
- TMOD1 (tropomodulin 1)
- TMOD2 (tropomodulin 2)
- TMOD3 (tropomodulin 3)
- TMOD4 (tropomodulin 4)
- TNNT1 (troponin T1, slow skeletal type)
- TNNT2 (troponin T2, cardiac type)
- TNNT3 (troponin T3, fast skeletal type)
- WDR1 (WD repeat domain 1)

GO term: muscle cell development
The process whose specific outcome is the progression of a muscle cell over time, from its formation to the mature structure. Muscle cell development does not include the steps involved in committing an unspecified cell to the muscle cell fate.
Identifier: GO:0055001
Synonyms: muscle fiber development; muscle fibre development; myofiber development; myofibre development
Parent terms: is a cell development; part of muscle cell differentiation
Child terms with annotated genes: T-tubule organization (3); striated muscle cell development (58); vascular associated smooth muscle cell development (5)
